Transcription factor: ZNF843 (zinc finger protein 843)
Species: Homo sapiens
Database: ChEA3 tissue library, pancreas
Content: genes co-expressed with the factor in samples of this tissue

Co-expressed genes (300):
ADRA1A, DDX25, CFAP107, RP11-153I24.5, GPR37L1, AL360294.1, PTGR2, FAM161B, DLEU1, GSTO2, MRPS17P1, RP11-586D19.1, NPAP1P3, TAT, IFT38, NOTO, NANOG, FAM227B, CRX, RP11-231P20.2, ETFBKMT, AGBL4, HYKK, DTWD1, ATP1A4,
TVP23A, ADAM29, VWC2, PDCD6IPP2, SPRYD4, TCF23, ZNF891, PLEKHD1, ZNF835, CYP4F8, AC005176.2, GLB1L3, C16orf82, DET1, BNIP3P37, HAMP, SCN2B, LRTOMT, AC073065.3, TCTN1, DNAJC24, KCTD19, KCNG4, PAAF1, BBIP1,
CTB-167G5.6, VENTXP4, RP11-566K19.12, IHO1, SLC19A4P, GLIPR1L2, DAND5, CA6, RPLP0P2, LINC03042, RP11-111M22.2, SPATA21, ATP1B4, FRA10AC1, YAF2, ZNF527, CEACAM22P, CD300LG, SLC36A2, MORN3, DOCK8-AS1, ZNF19, ANKRD13C-DT, OTOA, GSTT4,
ISLR2, GSTZ1, AL354828.1, ASB18, RP11-124D2.7, CYP1A2, WDR93, STMND1, MAS1, FSD2, IDO2, ACSL6, B3GNT4, RP11-390M11.1, BEST1, SENP8, ATCAY, AC110926.4, PRR23C, PCDH11Y, NPFFR1, PINLYP, P2RX5-TAX1BP3, PCDHGA6, MTND2P12,
AC009967.3, RP11-809N15.3, PLA2G2C, SLC52A1, ADIPOQ, DRC8, CIMIP5, KIF6, LRRN4CL, HYPK, CFAP97D1, WNT9B, CCL16, AC016712.1, SPATA17, AC105339.1, ZNF660, EIF3EP2, OR7E47P, CYP3A43, AP4S1, PRAMEF1, CCDC27, C10orf143, SNX22,
AC074019.2, RP11-624J6.2, ZBTB8B, TMEM266, ARSG, AGXT, ARHGAP42P4, TMEM78, FAM47E, RYR3, CFL1P1, NPAP1, ZNF665, MOBP, PSPN, TRPM1, LRRD1, CATSPER2P1, LYPD5, NR1I3, RIIAD1, SERPINA10, NSUN4, RP11-77H9.1, ZNF556,
FAM153CP, POU5F1B, RP11-492D6.3, TSPAN10, PRLHR, GRM7, OTUD6A, IZUMO2, SYNPO2L, CFAP68, RP11-310N16.1, FAM74A4, SEC11A, MAB21L1, LGSN, STPG1, SAG, BSND, PIWIL3, NLRP8, SLIRP-OT1, SLC5A2, OR7D2, RNF222, C12orf76,
FLG2, PPP5D1P, C2orf92, AC019109.1, GPR12, GPALPP1, AC005154.7, ENPP6, HMGB1P39, COQ10A, TMEM116, UNGP1, OR51N1P, CCNB3P1, FBXW10, PCDHGB8P, PDE6A, FTLP10, AMN1, RP11-327P2.7, OAZ3, FBXO48, FGGY, LRRC57, ZNF793,
ZNF585A, PSTK, TAF1L, XXBAC-BCX105G6.12, GAPDHP72, TSGA13, ANGPT4, LPO, EFCAB11, TM2D3, SCN3B, MEIOC, XKR4, MYCBPAP, ZNF382, SSBP2, OR7E43P, DRC12, TRMT9B, DNAAF4, SPATA31C1, SMIM12, TLCD3B, ZNF157, RHBG,
TSEN2, PKD2L2, COX18, GPR61, UNC79, ANKS1B, C16orf95, KSR2, SUGT1, AC111200.2, RP11-339B9.1, TMEM192, CMB9-22P13.1, AC012454.4, RPL5P8, CA5A, CCDC30, ZNF490, SPATA31A7, HERC2P8, FAM9B, USP9YP3, CFAP74, CHRNB4, RP11-1099M24.7,
NTPCR, CTC-539A10.7, CPLX3, KLF17, POTEM, DNAAF1, MAGI2, NMNAT1, MMAB, RNFT2, SLC13A4, NDUFA9, SRARP, MGST3, CCDC32, SCIN, AC129778.2, RP11-286N22.8, PCDHA9, SIGLEC8, ITGAD, BNIP3P28, RP11-648O15.1, HSPE1P10, ZBTB8A,
ETF1P2, RPL3P13, SCN11A, RP11-465N4.2, RP11-1016B18.1, MRLN, KLHL33, ELOCP33, AIPL1, ZNF713, CIBAR1P2, OLA1P2, RP11-820K3.3, RP11-290O12.1, SIAH1, PTPRVP, RPAIN, SLC5A5, CH17-60O17.11, IGHVII-44-2D, ABCC9, RP11-386I23.1, MLYCD, ZNF70, KRABD5
